crypt
Homo sapiens, Harmonizome dataset TISSUES Text-mining Tissue Protein Expression Evidence Scores

A crypt is a deep pit that protrudes down into the connective tissue surrounding the small intestine. The epithelium at the base of the crypt is the site of stem cell proliferation and the differentiated cells move upwards and are shed 3-5 days later at the tips of the villi. (BRENDA Tissue and Enzyme Source Ontology, BTO_0000305)

Set type: tissue
Association: protein-tissue associations from automated text-mining of biomedical literature
Measurement: association by text-mining

Genes (718):
LGR5, LCT, SI, DEFA5, PCNA, LYZ, MUC2, DCLK1, NOD2, APC, ALPG, ALPL, ALPP, ODC1, CDX2, CD79A, ATG16L1, CFTR, TP53, GCG, PTGS2, GAST, DEFA6, CDX1, NRAS,
CCND1, KRAS, PYY, CASP3, ANPEP, HRAS, ALPI, BAX, OLFM4, EPHB2, CDH1, GLP2R, IGF1, TFF3, IRGM, GPX2, SOX9, HNF4A, HFE, FABP1, IL11, MPO, MMP7, ATOH1, PLA2G2A,
CLDN7, DPP4, OCLN, FGF7, DNTT, GSTA3, GSTA4, GSTA2, CSN1S1, GSTA1, CD4, MLH1, DEFA1B, CDKN1A, CHGA, SST, DEFA1, MUC3A, GOT2, KLF5, RSPO1, SLC26A3, NOTCH1, LAP3, TLR4,
CLDN1, CLDN15, TGFB1, MSI1, BMI1, LGR4, CLDN3, TREH, MSH2, MUC5B, CD44, VIL1, NEUROG3, KRT20, DEFA4, SOBP, PLA2G1B, GANAB, PTCH1, CEACAM7, MUC6, TNF, VIP, DEFA3, MKI67,
EPHB3, INS, IHH, ASCL2, KCNN4, MYD88, LTF, AKT1, MIB1, TJP1, TFRC, ADSL, SOD2, GPX1, CASR, WNT5A, GANC, DNAH8, BCL2, FZD5, TFF2, EGFR, REG3A, KCNE3, ISX,
LRIG1, IL1B, CAT, KLF4, GPX4, NTS, GPX5, BBS2, CCK, HOPX, SFRP5, ACP3, TF, ORMDL3, ALB, KCNQ1, TGM2, FABP2, CTNNB1, BIRC5, LRP6, CHRFAM7A, CD68, CLDN4, SLC4A4,
MCM2, GRP, PPY, SLC11A2, DEFB113, CDKN2A, GUSB, IGFBP3, AK6, SLC26A6, PTGS1, AGR2, SFRP2, FOS, AXIN2, EFNB1, ZNRF3, FTL, RNF43, TAC1, HEPH, FTH1, GUCY2C, TLR5, TLR2,
WNT3A, CEACAM1, IL6, PPARG, MUC4, FASLG, REG1A, ANGPT4, CXCL8, MCM7, SFRP1, SSUH2, ALPK2, TCF7, MTOR, SLC9A3, EXOSC10, MYC, JUN, IGHV1-2, SPDEF, KCNMA1, LEP, MOGAT2, VDR,
HNF1A, PHLDA1, PROM1, BCL2L1, GSAP, SLC2A2, FN1, TELO2, IER5L, CYP1A2, FAM53B, ACTB, TMPRSS15, GLB1, KRT7, ICAM1, TNC, NONO, CLDN10, KRT8, ACTG1, DKK1, CEACAM6, LZTFL1, SLC15A1,
NHERF2, ENO2, CDK4, TRAC, PRKDC, GSR, MGAM, FABP6, FZD6, SOAT2, EREG, FFAR2, UGT1A10, CA7, TCF7L2, ELMO3, H3-7, CBFA2T2, SPINK1, UBE2D1, MUC13, H3-3A, XBP1, H3-3B, FZD7,
S100G, PARP1, RBP1, DEFB104B, RIPK3, HSD11B2, APOA4, UGT1A7, SAP30L, CYP1A1, CCL20, AREG, SLC2A5, CLDN8, UGT1A8, UGT1A5, WNT3, KRT18, TICAM2, SMAD4, UGT1A4, CALM3, CALM2, CALM1, GATA4,
TBCE, BANF2, IL15, MYB, PDZK1, CPA5, SRC, NR5A2, UGT1A3, GAA, BBC3, UGT1A1, PLA2G10, UGT1A9, CYBRD1, TGFBR2, E2F4, SIGIRR, RAB3D, NHERF1, IL17A, ENPEP, HERC2, BMPR1A, SMOC2,
LAMB2, FAM3D, FCGBP, MDM2, GLS, PGLYRP1, IGF2, IL10, CCL25, REG1B, RNASEH2A, CA1, CYP2E1, FZD1, FUT4, CAMP, CCNE1, ZNF830, SLC6A19, TFF1, PAQR7, TRMT9B, IFT54, NR3C2, ERN2,
LGR6, FOXF2, ILK, ERCC1, PLA2G6, EID2B, SND1, CXCL5, STK11, NFE2L2, CEBPD, HBEGF, STAT3, HMGCR, NKX2-3, REG4, HLA-DRB1, IL1A, NEUROD1, HAMP, ACSL5, ZNF382, FGFR2, GIP, RBP2,
GLS2, CELF2, SYP, CASD1, REG3G, HLA-B, UCK1, GLI1, EPGN, UCKL1, ESR2, TLR9, SHH, PMS2, SPINK4, RSPO2, SELENOS, DLL1, TOP1, CARD17P, TNFRSF1A, PPARD, H2AX, GGT2P, MUC17,
SLC38A5, C1GALT1C1, ATP4A, TERT, DMBT1, MNX1, CCND2, DNMT3B, TMTC1, DLL4, DTX3, CLDN14, IGF1R, SLC12A1, NOX1, BTC, PRG1, IER3, JAG2, CASP8, GFI1, CALB1, UCK2, NRG4, NEU2,
NAT1, AXIN1, TSPO, LGALS7, AHCTF1, MS4A8, SMAD3, SLC5A11, CRIP1, MLN, GGT1, PAOX, NOG, JAG1, RAB2B, SLC6A4, NPR1, SEL1L, NIN, PIGR, EIF2AK3, MOGAT3, RDH11, GATA6, CDK2,
CHODL, FGF1, ATP12A, TTC7A, CILK1, FZD4, KCNE1, G6PD, PRKG2, ITGB1, CRIPT, CSF1R, APOLD1, PTGER4, PTPN11, CXCL1, TUSC2, FRZB, CDH11, TGFB3, PTEN, SLC19A1, EZR, SLC5A8, PNLIP,
TGFA, SLC44A4, LCMT2, XPR1, ADA, DNPH1, MAPK14, CEP55, RPS29, MYO1A, CYP27B1, GSTM2, STAG1, HSPA4, TFR2, MET, ITGA2, LAYN, CBFA2T3, CAPN9, TLR3, LTB4R2, FZD8, HDAC3, NPY,
GSTP1, DCC, CD34, SERPINF1, PPIC, RAC1, AMACR, POR, MUC1, MIRLET7A3, BARX1, CACTIN, LGALS1, WIF1, MAPK11, ITLN2, ITGAM, TNFRSF19, RPLP0, SLC28A2, FGGY, TFIP11, ESR1, AQP8, PITRM1,
ZFTRAF1, SMPD1, DEFB4A, HIF1A, MLLT10, APOC3, GLI3, CD24, C19orf33, CDC25A, GHRL, SLFN12, SLC39A4, CA2, SLC16A1, DEFB103A, CLDN6, SAP30, NOS2, ADAMTSL3, LIPF, PTHLH, NAALADL1, LPA, TIPRL,
TBXAS1, CDC25B, XRN2, B2M, RELA, HES1, RAB21, GINS4, PTAFR, LDB2, RHBG, PRAMEF10, IL4R, CCNB1, GREM2, PTPN3, HHIP, HMOX1, PPP1R15A, EPCAM, MOGAT1, RAC3, GPR39, RPS11, MS4A12,
C1RL, HIBCH, NIT2, ST6GAL1, PTPN2, RPL27A, TACR1, F2RL1, PSMD4, PLB1, PSMA5, HIBADH, HDAC9, DEFB1, MPST, NFKBIA, PCCB, MUC19, CORO1C, PDE5A, SLC39A1, ZNF410, RSPO3, ATG7, ENHO,
PMEPA1, RXFP4, ITLN1, ATG4B, LYNX1, INSL5, ATG5, DDIT3, GSTM5, RHOU, FOXL1, CYP24A1, SLC39A2, GSTT2, SLC30A5, IL34, GSTT2B, ANG, CIDEB, PXN, PSMB1, KLK3, TST, CLPB, ATP1B1,
PDLIM1, WNT9A, MIR21, GABPB1, CLDN2, SLC16A4, FOLR1, MIR137, SON, SYVN1, CLDN18, CXCL2, BCL10, SHMT1, MIR17, FAS, XRCC5, LIN28B, SLC19A2, MECOM, RERE, SLC16A3, PLCB2, PDGFRB, LECT2,
HPGDS, CLNK, KLF10, SLC5A2, ATP1A4, HPGD, PORCN, CASP5, ECE1, ORM1, NPC1, ATP5F1B, CYLD, CD109, IL27, LRG1, CALCOCO2, RDH5, NTSR1, NEK2, MIR96, CRHR2, XDH, ARRB1, IRF7,
MIR183, SLC30A4, CIRBP, SLPI, GJB1, MIR214, ACAT1, PPM1D, CDC42, NCBP1, XCR1, PTGES2, CANX, OTC, HMX2, TLR10, RAPGEF4, ACADS, CPS1, BIRC2, HOXB13, KLF9, DEFB103B, HMGCS1, ADAM15,
ATF4, HMGCS2, TES, ATP1A1, CHIA, HOXA13, EGLN3, BIRC3, RGMB, MTO1, DSP, IFIT1, HCAR2, RETNLB, ATP2A3, DR1, GADD45A, AQP3, EGR1, DPEP1, SLC2A12, SPSB1, ATG12, RRBP1, AFDN,
JAK2, RIPK2, PDHX, HSP90B1, H4C15, H4C4, H4C3, H4C8, H4C9, H4C11, H4C12, H4C5, H4C6, H4C1, H4C2, H4C14, H4C16, H4C13
